neural crest formation
Xenopus laevis, Gene Ontology annotations

The formation of the specialized region of ectoderm between the neural ectoderm (neural plate) and non-neural ectoderm. The neural crest gives rise to the neural crest cells that migrate away from this region as neural tube formation proceeds.

Identifier: GO:0014029
Parent terms: is a epithelial to mesenchymal transition; is a anatomical structure formation involved in morphogenesis; part of chordate embryonic development
Child terms with annotated genes: neural crest cell fate commitment (20)
Aspect: biological process
Evidence codes: IEA electronic annotation; IEP expression pattern; IGI genetic interaction; IMP mutant phenotype; ISS sequence or structural similarity; TAS traceable author statement

Genes annotated directly (21):
- grem1.L (gremlin 1, DAN family BMP antagonist L homeolog): acts upstream of or within, IEP PMID:9660951
- hes4.L (hes family bHLH transcription factor 4 L homeolog): acts upstream of or within, IMP PMID:17724611; IMP PMID:18710660; IMP PMID:18721802
- hes4.S (hes family bHLH transcription factor 4 S homeolog): acts upstream of or within, IMP PMID:14681193; IMP PMID:18710660; IMP PMID:18721802
- id3.L (inhibitor of DNA binding 3, HLH protein L homeolog): acts upstream of or within, IMP PMID:15769946; IMP PMID:15772131; IMP PMID:18710660; IMP PMID:18721802; 1 more
- id3.S (inhibitor of DNA binding 3, HLH protein S homeolog): acts upstream of or within, ISS
- klhl12.L (kelch like family member 12 L homeolog): acts upstream of or within, ISS
- pax3.L (paired box 3 L homeolog): acts upstream of or within, IGI with msx1.S PMID:15691759; IMP PMID:17409353
- pax3.S (paired box 3 S homeolog): acts upstream of or within, IGI with msx1.S PMID:15691759; IMP PMID:17409353
- pef1.L (penta-EF-hand domain containing 1 L homeolog): acts upstream of or within, ISS
- snai1.S (snail family zinc finger 1 S homeolog): acts upstream of or within, TAS PMID:15242799
- snai2.L (snail family transcriptional repressor 2 L homeolog): acts upstream of or within, TAS PMID:15242799
- sox10.L (SRY-box 10 L homeolog): acts upstream of or within, IMP PMID:12812785; IMP PMID:12885557; IMP PMID:16256735; IEA
- sox8.L (SRY-box 8 L homeolog): acts upstream of or within, IMP PMID:16943273; IEA
- sox9.L (SRY-box 9 L homeolog): acts upstream of or within, ISS; IEA
- sox9.S (SRY-box 9 S homeolog): acts upstream of or within, IMP PMID:11807034; IMP PMID:16256735; IMP PMID:16943273; IEA
- twist1.S (twist family bHLH transcription factor 1 S homeolog): acts upstream of or within, TAS PMID:15242799
- zic1.S (Zic family zinc finger 1 S homeolog): acts upstream of or within, IMP PMID:17409353; IMP PMID:9435279; IMP PMID:9655809; IMP PMID:9739105; 1 more
- zic2.L (Zic family member 2 L homeolog): acts upstream of or within, IMP PMID:9634234; IMP PMID:9739105; IEA
- zic2.S (Zic family member 2 S homeolog): acts upstream of or within, ISS; IEA
- zic4.L (Zic family member 4 L homeolog): acts upstream of or within, IMP PMID:16871625; IEA
- zic5.S (Zic family member 5 S homeolog): acts upstream of or within, IMP PMID:11091076; IEA

Genes annotated directly: acts upstream of or within, IEA (7):
kbtbd8.S, zic1.L, zic4.S, sox10.S, sox8.S, zic3.L, zic5.L

Shown not to apply (1):
- hes4.S : acts upstream of or within, IMP PMID:17724611

Further genes annotated to more specific terms (13):
fgf8.L foxd3.L foxd3.S fzd3.L irx1.L irx1.S meis1.S pax7.L pax7.S pbx1.S snai2.S wnt1.L wnt8a.L
